Organism: Bos taurus
Source: Gene Ontology annotations
Aspect: biological process
Evidence codes: IEA electronic annotation; ISS sequence or structural similarity

Genes annotated directly (3):
- SLC16A9 (solute carrier family 16 member 9): involved in, IEA
- SLC22A16 (solute carrier family 22 member 16): involved in, ISS; IEA
- SLC22A4 (solute carrier family 22 member 4): involved in, IEA

Further genes annotated to more specific terms (1):
- SLC22A1 (solute carrier family 22 member 1)

GO term: carnitine transmembrane transport
The directed movement of carnitine across a membrane.
Identifier: GO:1902603
Parent terms: is a carnitine transport; is a transmembrane transport
Child terms with annotated genes: (R)-carnitine transmembrane transport (1)
